Organism: Homo sapiens
Source: MSigDB 2026.2.Hs, GO cellular component

Members (272):
NDC1, ZNF224, MCM3AP, PRKG2, SORT1, PLRG1, NUP133, ERN1, MYOF, ERBIN, NUP107, NSMF, DMPK, QRICH2, BCL2, LMNB2, HABP4, NUP210, NUP85, RBM15, SUN5, TEX2, INTS1, MATR3, NLRP6,
REPIN1, IL15RA, NUTF2, VAPA, RIF1, SYNE1, DNAJC1, ADRA1A, CANX, STX1A, ATP2A3, STAU2, NUP210L, NRM, PHF11, NUP153, ZC3HC1, AKAP6, RANGAP1, OSBPL8, DHX37, CLMN, SEPHS1, SMAD1, RTEL1,
ARL6IP6, SUN1, H2BW1, SHISA5, TERB2, TOR1A, PAK1, OSBPL3, TNKS, NUP155, KLHDC2, EGFR, PTGDS, TMEM18, PRICKLE1, SUN3, NPIPA1, ANXA4, ALOX5, SUMO1, TOR1AIP2, CEPT1, MTDH, PLCB1, AQP1,
PLPP6, MX1, DTX2, CD38, MYO6, AAAS, SIRT1, NUP62, ZMPSTE24, SETBP1, CTDNEP1, MRTFA, TAF3, DNAJB12, SDCBP, NPR1, TMC8, TMPO, TMEM201, OSBPL6, LMNA, PSEN1, FAM209B, HUWE1, TBC1D20,
ZNF354C, UNC50, SLC22A3, DNAJB14, GTF3C3, ZBED1, SMOX, LTC4S, KDR, NEMP1, MAD1L1, POM121, ALOX5AP, NOS1AP, CCND1, SPAG4, INTS5, TPR, DTL, SYNE3, GCH1, SPATA46, SUN2, TMCO5A, GUCY2D,
DUSP2, HPN, DUX4, RBMX2, KASH5, IFI27, KCNH1, SMPD4, PAK5, NUP58, WDFY3, C9orf72, BOK, CERS2, DPY19L2, PSEN2, OSBPL7, WTAP, TMEM147, CBX3, CLK1, ABL1, SMAD3, LBR, CENPV,
LPIN1, TMEM38A, BCL2L10, GUCY2F, TOR1B, KPNB1, GHRHR, AK9, RNF13, TMEM120B, BRIP1, EDNRB, RETSAT, FAM169A, EBP, TMEM176B, QSOX2, GLE1, LYPLA1, IFFO1, RANBP2, CPTP, NUP98, LEMD2, DNAJB2,
TXLNG, ATP1B4, DISP3, NUP205, TMX4, NUP93, ADRA1B, ZNF383, NEMP2, TMEM120A, CLIC1, INPP4A, LMNB1, MACO1, GRK5, CUEDC2, TFDP3, NUP42, SYNE2, MAJIN, KPNA2, GCHFR, AMBP, SCRN1, SYNE4,
NAV3, NPAP1, HAX1, CNEP1R1, GNAQ, MINDY3, DPY19L2P2, ITPR1, INTS2, TM7SF2, NR4A1, GRM5, SENP2, PTGS2, NUP54, CCND2, TMC6, ENO1, NOC4L, UGT2B28, CPNE1, SLC52A3, MAD2L1BP, HMGA1, AHCTF1,
CMTM3, SLC30A1, PAFAH1B1, TNRC18, BCL2L1, FZR1, CASC3, PML, IPO5, TMEM168, NUP35, PHF20, TOR1AIP1, TERB1, NRXN1, LRPPRC, EI24, TRIM27, FAM209A, RNF6, ITPR3, TMEM43, EMD, ATP11B, DHCR7,
CCNI, TMEM38B, TMEM53, SIGMAR1, TRAPPC2B, SNCA, TMEM109, SPAST, RRP12, CEMIP, TMEM97, MYORG, CDK4, POM121C, LEMD3, EPC1, TET1, ITPRIP, SLC75A1, P2RX6, BROX, NUP50

Gene list: GOCC_NUCLEAR_MEMBRANE
nuclear membrane
Exact source: GO:0031965
